GO term: protein localization to ciliary inversin compartment
Species: Rattus norvegicus
Database: Gene Ontology annotations
Description: A process in which a protein is transported to, or maintained in, a location within a ciliary inversin compartment.
Identifier: GO:1904108
Synonyms: protein localisation in ciliary inversin compartment; protein localisation to ciliary inversin compartment; protein localization in ciliary inversin compartment
Parent terms: is a protein localization to cilium
Aspect: biological process
Evidence codes: IBA biological aspect of ancestor; ISO sequence orthology

Genes annotated directly (1):
- Invs (inversin): acts upstream of or within, ISO | involved in, IBA
